regulation of synaptic growth at neuromuscular junction (GO:0008582)
Drosophila melanogaster, FlyEnrichr library GO Biological Process 2018

Set type: genes annotated to a Gene Ontology biological process

Genes (109):
Abl, Abp1, Acsl, Akt, alpha-Spec, Ank2, Arfip, Arp2, Arp3, atl, beta-Spec, brat, cac, CaMKII, CASK, caz, Cdc42, Cdk5, Cip4, cpb, Cul2, Cul5, cup, Dad, dbo,
dlg1, dysc, ena, Eps-15, ewg, Fak, Fas2, Fmr1, Fsn, futsch, Galphao, gbb, gig, hiw, HSPC300, Itgbn, Kat60, kis, LanA, Liprin-gamma, Mad, Med, metro, mnb, Mob2,
Mob4, mr, Nf1, nmo, nanos, Nsf2, nwk, Octbeta1R, Octbeta2R, Pak, Patr-1, Pi3K92E, Pi4KIIIalpha, PIP5K59B, plum, pum, Rab11, Rab8, Rae1, raptor, Rheb, RhoGAP68F, RhoGAP92B, rictor, sax,
scb, Sdc, Sec8, sgg, simj, Sin1, SkpA, slo, Snx16, spartin, spas, spict, spin, Src42A, Src64B, stau, stj, Strip, Syn1, Syn2, Synd, Syp, Syx4, Tbce, TBPH,
tkv, mTor, trio, Trpml, Ube3a, unc-104, veli, WASp, wit
